# isthmus corpus slippery

Organism: Caenorhabditis elegans
Source: WormBase phenotype annotations

Failure of muscle contractions in the corpus and isthmus to trap and transport bacteria posteriorly in the pharynx.

Genes whose perturbation gives this phenotype (5):
- eat-10: (allele) WBPaper00001709
- eat-16 (RGS domain-containing protein;Regulator of G-protein signaling 7): (allele) WBPaper00001709
- eat-17 (Rab GTPase-activating protein eat-17): (allele) WBPaper00001709
- gpb-2 (Guanine nucleotide-binding protein subunit beta-2): (allele) WB:WBVar00000031
- unc-36 (Voltage-dependent calcium channel unc-36): (allele) WBPaper00001709; (allele) WB:WBVar00143195

Identifier: WBPhenotype:0000334
Parent terms: is a pharynx slippery
